# SULMAZOLE

Organism: Homo sapiens
Source: Probes & Drugs

Targets (12):
- ALDH1A1 (aldehyde dehydrogenase 1 family member A1): biochemical pActivity 4.72
- AMPC: biochemical pActivity 5.0
- CYP1A2 (cytochrome P450 family 1 subfamily A member 2): biochemical pActivity 6.6
- HPGD (15-hydroxyprostaglandin dehydrogenase): biochemical pActivity 4.75
- HSD17B10 (hydroxysteroid 17-beta dehydrogenase 10): biochemical pActivity 4.7
- KDM4E (lysine demethylase 4E): biochemical pActivity 4.62
- KMT2A (lysine methyltransferase 2A): biochemical pActivity 4.6
- LMNA (lamin A/C): biochemical pActivity 6.65
- MEN1 (menin 1): biochemical pActivity 4.6
- PDE3A (phosphodiesterase 3A): biochemical pActivity 4.3
- PDE3B (phosphodiesterase 3B): biochemical pActivity 4.3
- PDE5A (phosphodiesterase 5A): biochemical pActivity 4.68
